Organism: Caenorhabditis elegans
Source: Alliance of Genome Resources disease annotations
Evidence codes: IEA electronic annotation

Associated genes (15):
- iscu-1 (NIF system FeS cluster assembly NifU N-terminal domain-containing protein): implicated via orthology, IEA based on ISU1 (Sce), ISU2 (Sce)
- ant-1.4 (ADP/ATP translocase): implicated via orthology, IEA based on PET9 (Sce), SLC25A4 (Hsa)
- cle-1 (Collagen alpha-1(XVIII) chain;Endostatin domain-containing protein;Fibronectin type-III domain-containing protein): implicated via orthology, IEA based on Mp (Dme)
- C47G2.3: implicated via orthology, IEA based on TIM22 (Sce)
- ant-1.2 (ADP/ATP translocase): implicated via orthology, IEA based on PET9 (Sce), SLC25A4 (Hsa)
- C53A5.17 (tRNA (guanine(37)-N(1))-methyltransferase): implicated via orthology, IEA based on TRM5 (Sce)
- cox-10: implicated via orthology, IEA based on Cox10 (Mmu)
- dna-2 (DNA replication ATP-dependent helicase/nuclease DNA2): implicated via orthology, IEA based on DNA2 (Hsa)
- mttu-1: implicated via orthology, IEA based on TRMU (Hsa)
- F25B4.7 (ADP/ATP translocase): implicated via orthology, IEA based on PET9 (Sce)
- ant-1.1 (ADP/ATP translocase): implicated via orthology, IEA based on PET9 (Sce), SLC25A4 (Hsa)
- C47E12.2 (ADP/ATP translocase): implicated via orthology, IEA based on PET9 (Sce)
- ant-1.3 (ADP/ATP translocase): implicated via orthology, IEA based on PET9 (Sce), SLC25A4 (Hsa)
- Y32H12A.7 (ABC1 atypical kinase-like domain-containing protein): implicated via orthology, IEA based on Adck2 (Mmu)
- eya-1 (Protein phosphatase eya-1): marker via orthology, IEA based on EYA1 (Hsa)

Further genes annotated to more specific terms (29):
C27H6.9, coa-5, cox-11, cox-15, cox-6A, cox-6B, cua-1, eat-3, F32D8.5, F45G2.9, fbxl-2, fdx-2, glp-4, har-1, hmg-5, polg-1, pus-1, rnh-1.0, rnr-1, rnr-2, sco-1, sdhb-1, suca-1, T23B5.4, top-3A,
tsfm-1, twnk-1, wah-1, yars-2

Disease: mitochondrial myopathy
A myopathy that is characterized by mitochondrial dysfunction.
Identifier: DOID:699
Synonyms: Luft's disease; Luft disease; megaconial myopathies; Megaconial Myopathy; Mitochondrial Myopathies; Pleoconial Myopathies
Parent terms: is a myopathy; is a Mitochondrial Cytopathy
Child terms with annotated genes: episodic mitochondrial myopathy with optic atrophy and reversible leukoencephalopathy (1); myopathy, lactic acidosis, and sideroblastic anemia (2); mitochondrial DNA depletion syndrome 11 (1); mitochondrial DNA depletion syndrome 12a (4); mitochondrial DNA depletion syndrome 12b (6); mitochondrial DNA depletion syndrome 14 (1); mitochondrial DNA depletion syndrome 15 (1); isolated mitochondrial myopathy (1); combined oxidative phosphorylation deficiency 3 (1); chronic progressive external ophthalmoplegia (14); mitochondrial encephalomyopathy (19); Mitochondrial DNA Depletion Syndrome, Hepatocerebral Form, Autosomal Recessive (1)
